hsa-miR-148b-5p (part 1 of 2)
Homo sapiens, DIANA-TarBase v9

Targets supported by HITS-CLIP (889):
ABCA5, ABCC1, ABCE1, ABHD11, ABI2, ABI3BP, ABLIM3, ACO1, ACTL6A, ADAM10, ADAM22, ADAMTS19, ADAMTSL3, ADGRB2, ADGRL3, ADGRV1, ADI1, ADSL, AFAP1, AFDN, AFF3, AK6, AKAP6, AKAP8L, ALKBH6,
ANAPC11, ANKRD10, ANKRD49, ANO10, ANO6, ANO8, ANXA1, ANXA11, AP4B1, APAF1, APBB2, APH1B, APMAP, APPL2, ARF4, ARFIP1, ARHGAP1, ARHGEF12, ARHGEF3, ARIH1, ARL1, ARL6IP6, ARL8B, ARMC9, ARMCX3,
ARPC1A, ASPSCR1, ASTE1, ASXL3, ATF7IP, ATG2B, ATP2B2, ATP5MJ, ATP5PB, ATP6V0A2, ATP6V1B2, ATP6V1D, ATP6V1G2-DDX39B, ATP8A2, ATP9A, ATR, AUNIP, AVL9, B3GALNT2, B3GNT2, B3GNT3, B4GALT3, BABAM2, BACH2, BAD,
BCAS3, BCKDK, BCL7A, BCL7C, BECN1, BICD1, BLM, BMP2, BMS1, BPTF, BRCA2, BRD3, BRIP1, BTG1, BUB1B, BZW1, BZW2, C1QTNF3, C1QTNF3-AMACR, C2CD2, C2CD5, CACNA1H, CACNB2, CADPS, CAMK1,
CAMTA1, CAP1, CASKIN1, CASP3, CASP4, CCAR1, CCDC22, CCDC71L, CCNC, CCNI, CCNT2, CCNY, CCS, CCT2, CCT4, CD47, CD55, CDC16, CDC23, CDC27, CDC50A, CDCA2, CDK17, CDK5R1, CDK5RAP2,
CDS1, CDYL2, CEMIP, CENPI, CENPU, CEP120, CEP170, CETN3, CFLAR, CHGB, CHKA, CHRNA5, CHURC1-FNTB, CIB1, CLASP2, CLCF1, CLCN7, CLIC4, CMTR1, CNGB3, COL11A1, COL1A2, COPB2, CORO7-PAM16, COXFA4,
CPE, CPSF2, CREBRF, CRLF3, CSNK1G3, CSRNP2, CSRNP3, CTAGE6, CTC1, CTSB, CTTN, CWF19L1, CXCL12, CYB5R4, CYP24A1, CZIB, DAAM1, DAG1, DAGLB, DDAH2, DDX19B, DDX39A, DDX54, DEGS2, DENND1A,
DENND5B, DEPDC5, DESI2, DGAT1, DHX32, DIP2A, DIP2B, DISP1, DISP2, DIXDC1, DLC1, DLG1, DLGAP1, DLGAP4, DNAJB9, DNAJC13, DPM2, DPP9, DSEL, DTX3L, DXO, DYRK2, DZIP1, E2F1, E2F3,
EARS2, ECI1, ECPAS, ECT2, EDC3, EEA1, EED, EFR3A, EFR3B, EIF2AK1, EIF3E, EIF4G3, EIF6, ELAVL3, ELF1, ELL2, ELMOD1, ELOB, ELOVL1, ELOVL6, EMC7, ENG, ENO2, ENPP2, ENSG00000124593,
ENSG00000125695, ENSG00000256950, ENSG00000258465, ENSG00000258653, ENSG00000258674, ENSG00000259522, ENSG00000260342, ENSG00000261582, ENSG00000267561, ENSG00000268173, ENSG00000271741, ENSG00000273171, ENSG00000273217, ENSG00000281593, ENSG00000283321, ENSG00000283761, ENSG00000284431, ENSG00000285404, ENSG00000285505, ENSG00000285625, ENSG00000285779, ENSG00000285953, ENSG00000286001, ENSG00000288550, ENSG00000288710,
ENSG00000289027, ENSG00000289517, ENSG00000289720, ENY2, EPB41L3, EPB41L4A, EPG5, EPHA5, EPHX4, ESCO1, ETF1, ETS1, ETV3, EVI5, EXO5, EXOC5, EXOC6, EZH1, FABP7, FAM13B, FAM174A, FAM227B, FAM91A1, FANCI, FAT4,
FBXL20, FBXL4, FBXO45, FGFR1, FKBPL, FLCN, FLRT2, FLRT3, FMC1-LUC7L2, FMNL2, FNIP2, FNTB, FOXA2, FOXJ3, FURIN, FXYD5, FYN, G6PD, GALK2, GALNT4, GALNT7, GALNTL6, GANAB, GAREM1, GARRE1,
GAS1, GBF1, GCNT2, GFM1, GFRA1, GINS2, GJA1, GLB1, GLCE, GLMN, GLOD4, GMPPB, GOLGA5, GPCPD1, GPR137C, GPR158, GPR39, GPR85, GPSM2, GRIA2, GRIN2A, GSTCD, GTF2F1, GTF2I, GTF3C3,
GTPBP10, GXYLT1, GZF1, H1-5, H3-4, H3C1, H3C3, H3C4, H3C6, H3C7, HDAC3, HDAC6, HDAC9, HEATR6, HECTD3, HELZ, HIC2, HIVEP3, HK2, HMGXB3, HNMT, HNRNPAB, HNRNPUL2, HNRNPUL2-BSCL2, HOOK3,
HS2ST1, HS3ST6, HSPA4, HTT, IARS1, IARS2, ICA1L, ICE2, IFT172, IGF2BP3, IL13RA1, IL17RC, IMMT, ING3, INHBB, INPP5A, INPP5F, INTS12, INTS2, IQCJ-SCHIP1, IRF2BP2, ISL1, ITCH, ITGB1BP1, ITGB8,
ITPR1, JADE1, JADE2, JARID2, KANSL1L, KANSL3, KAT14, KBTBD2, KCNN2, KDELR1, KDM3B, KDM4C, KDM5A, KDM6A, KIF11, KIF16B, KIF1B, KIF2A, KIF5C, KIFAP3, KLF7, KLHL13, KLHL5, KLHL7, KRIT1,
LAMB1, LAMB3, LDB1, LDLRAP1, LEPROT, LHX2, LIMCH1, LIMS1, LLGL1, LMNB1, LMTK1, LOC128706665, LPAR1, LRCH4, LRIG2, LRRC1, LRRC55, LRRFIP2, LYST, MACO1, MAGEE1, MAGI1, MAGI2, MAGT1, MAML2,
MAN2B1, MAP2, MAP2K6, MAP3K1, MAP4K4, MAPK6, MARCHF1, MARS2, MAST2, MAT2A, MBD5, MBTD1, MCFD2, MCMBP, MCTP1, MCTP2, MED24, MEIS2, MELK, MET, METTL4, METTL5, MFN1, MGAT1, MICAL2,
MID2, MIS18BP1, MON2, MPPED2, MPV17L2, MRPL33, MRPS21, MSANTD2, MSANTD3, MSANTD7, MSH2, MSI2, MSX2, MTOR, MTR, MYB, MYEF2, MYH11, MYT1L, NADSYN1, NAP1L5, NBAS, NBN, NCAPD3, NDRG2,
NDUFA13, NEDD1, NEDD9, NEIL2, NEK11, NELL2, NEURL1B, NFKBIZ, NLK, NLN, NOL4L, NOL6, NR6A1, NRARP, NRCAM, NRP2, NTAQ1, NUDT5, NUP35, NXN, NXT1, OAZ2, OGFR, ONECUT2, OPA1,
ORC3, ORMDL3, OSBP, OSCP1, OSGIN2, P2RX5-TAX1BP3, PACS1, PALMD, PAM16, PANK1, PARK7, PARP4, PARVB, PBRM1, PCDH17, PCDHAC1, PCDHGC4, PCNP, PDCD6-AHRR, PDIK1L, PDK3, PDLIM5, PDLIM7, PEG3, PELI2,
PEX13, PGAM2, PGAP3, PGM2, PHB1, PHF14, PIGX, PIK3CA, PIK3R2, PIK3R3, PIP5KL1, PITHD1, PJA1, PKN1, PKNOX1, PLA2R1, PLAGL2, PLCL1, PLEKHA1, PLEKHA5, PLEKHA7, PLEKHA8, PLPPR1, PLRG1, PMS2,
PNMA2, POC1B-GALNT4, POGZ, POLR1E, POSTN, PPARGC1B, PPM1D, PPP2CA, PPP2R1B, PPP2R2D, PPP2R5E, PPP3CB, PPP4R2, PPP4R3B, PPP6R3, PRDM2, PRDM6, PRDM8, PRKCE, PRMT9, PRP4K, PRR11, PRRC2B, PRUNE2, PRXL2A,
PSD, PSG2, PSMD11, PSMD13, PSMG1, PTAR1, PTBP2, PTCD3, PTDSS1, PTN, PTPN1, PTPN12, PTPN4, PTPRA, PTPRJ, PTPRM, PTPRZ1, PXK, RAB11FIP4, RAB25, RAB2A, RAB5A, RABEP1, RAPGEF2, RAPGEF5,
RASA2, RBBP5, RBBP9, RBL1, RBM10, RBM12, RBM12B, RBM22, RBM24, RBM5, RCAN1, RCAN2, REV1, RFX3, RFXANK, RGL1, RGS17, RHOBTB3, RHOQ, RHOV, RICTOR, RING1, RIOK1, RIT1, RMND5B,
RNF103, RNF113A, RNF141, RNF144B, RNF169, RNF2, ROCK1, ROCK2, ROR1, RORA, RORB, RPAP3, RPL35A, RPL7, RPS24, RPS6KA3, RPS6KB1, RRBP1, RSBN1, RSBN1L, RSPRY1, RTF2, RTN4RL1, RUNDC3B, RUNX1T1,
RXRB, SALL1, SAMM50, SAMSN1, SATB2, SCG2, SCHIP1, SCN2A, SCN3A, SCRN1, SEC11C, SEC24B, SEMA3C, SEMA4C, SEPTIN3, SEPTIN7, SERPINI1, SET, SETBP1, SETD9, SFT2D2, SGO2, SH3BP2, SH3D19, SH3GLB1,
SH3PXD2A, SHCBP1, SHPRH, SIX2, SKIDA1, SLAIN2, SLC10A7, SLC12A2, SLC17A9, SLC25A43, SLC25A46, SLC2A3, SLC30A6, SLC35F5, SLC36A4, SLC40A1, SLC41A1, SLC4A4, SLC5A6, SLC67A1, SLC7A11, SLC7A6, SLC9A2, SLC9D1, SLCO4A1,
SLIT2, SMAD5, SMARCA1, SMARCA2, SMARCAD1, SMARCD2, SMC4, SMC5, SMC6, SMYD5, SNIP1, SNRNP27, SNX21, SORT1, SPECC1, SPRY2, SPTBN2, SRF, SRSF5, SSB, SSBP3, SSH1, SSR3, SSRP1, ST13,
STAM, STAT1, STC1, STK17A, STX16, STX16-NPEPL1, STXBP5L, SUDS3, SUFU, SUPT3H, SUSD1, SVIL, SYAP1, SYDE2, SYNCRIP, SYNE1, SYNRG, TACC1, TAGLN3, TAOK3, TAX1BP3, TBCB, TBCCD1, TBCEL, TBX20,
TC2N, TCEAL1, TCF25, TCOF1, TDRD7, TENM2, TENT4A, TENT4B, TEX2, TFAP2C, THOC2, THYN1, TIMELESS, TIMM23, TJP1, TLCD4, TLCD4-RWDD3, TM7SF3, TM9SF1, TMED4, TMEM101, TMEM117, TMEM131, TMEM165, TMEM178A,
TMEM185B, TMEM47, TMEM60, TMOD1, TMPPE, TMTC1, TMX2-CTNND1, TNKS2, TNR, TOM1L1, TOMM70, TP53BP1, TPD52L1, TPI1, TPP1, TPST1, TRAK1, TRANK1, TRIM2, TRIM3, TRIM33, TRIM44, TRIP12, TRMT6, TSEN15,
TST, TTC28, TTC3, TTC7B, TTC9C, TUBA1A, TUBB, TUBD1, TUBE1, TUT7, TXLNA, UBA3, UBA6, UBE2H, UBE2K, UBE2Q2, UBE2W, UBE3B, UBE4B, UBL7, UBR1, UBR2, UBXN2B, UFM1, UFSP2,
UGGT1, UMPS, UPF2, UQCC1, UQCRC1, USP12, USP14, USP32, USP33, USP53, USP8, USP9X, UTRN, VASH1, VEZF1, VPS11, VPS13C, VPS13D, VPS35, VPS37A, VPS39, VPS45, VPS50, VPS54, VWDE,
VWF, WDR19, WDR73, WEE1, WNK3, WRNIP1, WSB1, XIAP, XXYLT1, XYLT1, YEATS4, YIPF5, YPEL5, ZBTB2, ZBTB33, ZBTB4, ZBTB41, ZBTB43, ZBTB46, ZBTB6, ZCCHC14, ZDHHC9, ZFTA, ZFX, ZFYVE9,
ZHX3, ZMYM4, ZMYM6, ZNF205, ZNF24, ZNF287, ZNF318, ZNF502, ZNF507, ZNF703, ZNF839, ZNRF1, ZNRF2, ZSWIM6

Targets supported by HITS-CLIP, Luciferase Reporter Assay, PAR-CLIP, TRAP, Western Blot, qPCR (1):
- MYC (MYC proto-oncogene, bHLH transcription factor)

Targets supported by HITS-CLIP, PAR-CLIP (898):
LONRF1, TRAM2, PSMD9, TMEM107, PURA, EIF4EBP1, ARPC5L, MED1, AUP1, MTF1, CELSR2, CHMP4B, TMEM59, ATP2A2, RAVER1, GORASP2, RHOB, UBQLN1, COX7C, TBL1XR1, CAPRIN1, NCAPH2, GLG1, PELI1, PRKDC,
SDAD1, KIF23, IPO7, TOP2B, ZYX, FLNA, FOXRED2, POU2F1, EPM2AIP1, PHTF2, MCM6, CIT, TTLL11, AFF4, PPP1R10, SDCBP, SETD2, SH3BP4, HECTD4, TTI1, DHX15, TOMM20, RSRP1, RAB3GAP2, AKAP11,
KMT2B, WAC, ACVR2A, ELK4, CSNK1E, TTN, PSMD6, PPID, KAT6A, SPAG9, MYSM1, HCFC1, ANKRD50, CD68, DDX60L, PCGF3, DCAF8, SLMAP, NUP205, MAPKBP1, PRDX6, DENND5A, ACAP2, NFIC, ENSG00000284292,
DCP1B, DDR1, SRPRA, CHORDC1, DDX39B, NACA, NR2C2, TXNIP, TAX1BP1, UBA1, DDX24, MYO5A, ZC3H4, HNRNPF, ENSG00000282988, HAPSTR1, STT3A, USP24, BHLHE40, KIF5B, ZFAND3, LMAN1, ZNF367, ATXN2, CCT7,
VIM, SERPINE1, TOR1AIP1, ZNF148, RXRA, ACACA, SH3RF1, NARS1, TUFM, AGPAT3, INIP, DUSP16, HUWE1, PUM1, LRRC59, API5, TRIO, ARHGAP35, CYB5A, STARD7, SMCHD1, CCND1, TBC1D9, EPS15, GTF2A2,
BSG, BMPR2, RLIM, SON, SPIN1, RIC8B, ARID1B, GALNT1, ZNF143, NCOA6, MARCKS, MFHAS1, POLR3H, RAD23B, SRPRB, SESN1, USP22, SLC39A1, WDFY3, GSPT1, JAK1, ZNF664, UBR5, NUCKS1, IFI6,
SMG8, DOCK1, ATP1A3, TNRC6B, KRR1, SAMTOR, CELSR3, MED29, TRPM7, CNNM2, DSTN, HMGXB4, CNOT6, ASB6, SCAF1, KBTBD6, PSMD3, POLD1, GTF2A1, PXN, TOP2A, SMURF2, CHD7, GCN1, EPC1,
PPP1R15B, BAZ2A, WBP11, CEP85, SLC11A2, PCNX3, PIEZO1, CREBBP, SFSWAP, ADK, PRPF8, HERPUD1, TGOLN2, MCM3, TBC1D20, PBX3, NAA25, GTF2E1, CCDC88A, ABHD17C, UBA2, SRRM1, EXT1, RCOR1, BAZ1A,
BAZ2B, MFN2, SART3, ASAP1, SAV1, BLTP2, COL6A1, CTDP1, DMXL2, RLF, CNOT4, SMAD2, HNRNPDL, LSM14A, LRRC8D, IGFBP3, FAM120A, CCT8, DLAT, NUAK2, BICRA, MDC1, FRS2, ENSG00000254692, CDYL,
DPYD, TBC1D14, EPAS1, DLST, CDK1, GHITM, SNRPB, PRPF3, CCNH, CDH3, NPAT, HIVEP1, ULK1, GFPT1, BRWD1, KLHL9, CELF1, TMOD3, ATL2, ZNF106, CAMSAP2, DOCK4, CTNND1, PALLD, KLF5,
ZFHX4, NRDC, ERG28, CLUH, PNPT1, SRP54, ILF2, FUBP3, PLS3, CYFIP1, PIK3C3, AUTS2, PAPOLA, ITGA2, GTF3C2, CHD2, HECTD1, COPS3, LSM14B, ARHGAP32, ARID2, ZMYM2, PIK3R1, BAMBI, CAMLG,
TUT4, ANP32B, MYBL1, AP3M1, THBS1, UTP20, ATG3, PI4KA, MASTL, OXA1L, FYRD1, EIF3A, COG2, UBN1, MZT1, HIPK3, FAT1, TFAP2A, SNX2, DCAF6, PEG10, TRAPPC3, TAOK1, GLUD2, FUT8,
KRT80, SLC16A7, AMOTL2, IPO9, RAB7A, RAB8B, TANC1, RAB3B, APP, ARF1, CD44, ZZEF1, SNX14, CHMP4C, HSPA12A, PSMD14, MYH10, BUB3, ZCCHC10, ZBTB37, MEF2D, TMED2, PTPN21, CEBPB, KIAA1217,
NRP1, ZDHHC5, TGFA, WFS1, LBR, CHMP2B, PACSIN2, TFG, TPR, CSF3, CGGBP1, H3-5, PCNX4, ATXN1L, TGIF1, FAM89B, DYRK1A, SENP6, PTBP3, NAA10, VKORC1L1, KRT18, AMD1, CENPF, H3C10,
MYO5C, HERC2, VIRMA, CANX, CHD9, UBE2Q1, PPP4R3A, UBAP2L, TEAD3, RUBCN, SP1, SGSM2, SRSF2, FOXM1, SMARCA5, WDR33, CDC42BPB, MIA2, MAU2, DSP, RIF1, KDM2A, GRINA, OXR1, NR3C1,
RNF213, MIDN, TPX2, SRSF8, VPS26B, TSC22D2, ZFC3H1, STOML2, PFDN1, NUFIP2, SPTY2D1, DDX42, ANAPC7, NCOA2, ZFAND5, RPL28, FLNB, SGMS2, ADAM19, FAM193A, MSL1, RAP2C, MEF2C, AHNAK, TBC1D16,
CKS2, KMT2C, SOCS5, TSR1, FNDC3B, FRYL, MAP3K3, MPRIP, PLXNA1, HPS3, DUSP11, TOPBP1, G3BP2, CYP1B1, NRAS, ATL3, ADNP2, XRCC5, SLC35A3, PDCD6, CHMP1B, CALM2, NELFCD, SNRPD2, LAS1L,
XPO1, MEF2A, AGO2, PSMD2, XPO5, BAZ1B, TAF15, SEC24C, PKM, TOPORS, ZNF827, MYCBP2, EIF2AK4, RAD21, SSX2IP, TMPO, PICALM, ABHD18, KMT2A, POLDIP3, KLHL15, ZHX1, RPS15A, HIF1A, ZRANB1,
KMT2D, ANKIB1, CAD, CDH1, RETREG3, CUL2, SIPA1L2, DYNLL2, PTPRF, DYNC1H1, DST, TRPS1, MYO9A, STRN4, SUPT16H, CEP95, UBAP2, OGA, MAN1A1, ANKRD52, BLTP1, RANBP2, F3, HTATIP2, C6orf62,
PRPF4, INTS1, ACTR2, CDCA3, ERC1, LMBR1, BRK1, TTC17, TRIP11, CLASP1, PRSS8, MCM2, NAA15, PHGDH, RGS2, TMF1, MAP4K3, CNOT7, SSH2, PIKFYVE, NPEPPS, MED13L, ERGIC3, ADCY3, CBX4,
CALM1, NACC1, NR1D2, ZFHX3, AMMECR1L, MTHFD1, IPO11, TIPARP, RREB1, RPA1, PTPA, ATN1, PHLDA2, LRP6, CPD, CAPN2, PGK1, ZFP36L2, YIF1A, BCR, BCL9L, NOP9, TASOR, UBN2, ARK2N,
SRRM2, DCUN1D1, ATP6V1A, PSMC4, RANBP3, SYNE2, SCYL2, LPCAT1, PABPC1, XPO4, SKI, EXOC8, CBL, NAV2, ADD1, LIN7C, NOP53, NIBAN2, TNRC6C, CTNNB1, ABHD15, DYNC1LI2, PKP4, CTDSPL2, INSR,
PKD1, ANXA5, DNAJC1, NKAPD1, FANCD2, GATAD2B, MLEC, CHMP5, STX12, CTNNA1, TMEM106C, WDR6, SPTAN1, RPRD2, SLC2A1, MANF, SNX4, KLF3, CLTC, DOCK10, ARFGEF3, RAB22A, ZNF644, EIF2B4, NUP160,
SETD5, STAU1, S100A10, BICD2, SUCLA2, SENP5, PRPS1, MAST4, RBM4, YWHAB, ITPK1, TAB3, ATP1A1, COPS2, USP15, CFAP97, NIN, IBTK, NFIB, QSOX1, CCAR2, TTL, CREB1, BAG5, CDK12,
TSLIG3A, CNP, NCOR1, IMMP1L, GOLGB1, RNF4, GSK3B, CTCF, ZBTB34, APLP2, JUN, FBXL5, SPRED1, NEK7, SOX11, MACF1, SMAD4, G3BP1, SF1, RASA1, CDC25B, NBR1, RABGAP1, RPRD1A, CEP192,
BCAS2, AARS1, TAGLN2, KHDC4, KITLG, RPL8, IP6K2, USP7, COL12A1, CDCP1, OSBPL11, PCNX1, SOX12, TULP4, XPR1, UFL1, KPNA3, HIPK2, SREBF1, NF1, ZNRD2, FAM168B, RAB3GAP1, HGS, ETFDH,
NRIP1, BLTP3B, PPP1CC, ZNF410, NONO, MDH1, OSBPL1A, KLF6, DPYSL2, MED13, MLLT10, MEA1, BBX, ERH, USP34, GBE1, ZFYVE26, SNX30, NR2F6, IGF1R, PRKAG1, FAM168A, BCL10, SLC38A2, SARAF,
ARFGEF2, MYO1B, DDAH1, SPTBN1, TARS1, MBD2, NBEA, TMEM138, AP1G1, NRBP1, PSME1, EMSY, SMC3, ITPRID2, CUL1, RPN2, SMG5, MYH14, ACIN1, MMGT1, PABPC4, UGDH, PCM1, ATP5F1E, YLPM1,
OAT, UHMK1, FRY, CAB39, ANKRD17, CKAP5, FZD3, EP400, GLCCI1, RAC1, TET3, RC3H2, PMP22, MLLT1, PTOV1, RWDD1, KPNB1, CLIP1, GRIN2B, PSME4, DIAPH1, DOCK5, GRB2, TUFT1, INO80D,
SUGT1, EIF4G2, IKBKB, DUSP3, AKAP9, BRD8, APC, ANKRD40, NUP210, AHCYL1, FN1, PON2, SUPT5H, SEC16A, INPPL1, FOXG1, SLC4A1AP, ZCCHC2, UXT, FEM1B, RPL37, ZNF681, PDS5B, MYOF, ESYT1,
TM9SF2, CCDC6, TOMM6, TMEM161A, POGK, NCOA1, DERL1, ATPAF1, RANBP6, NCAPD2, FOXP1, MRPS35, MCM4, GARS1, GRPEL1, ZFR, PAG1, POLR1B, ELOA, GNA13, HSP90B1, PHF3, ZNF638, RAPGEF6, GLS,
SMG7, RAB12, PPP6C, UBR4, NAP1L4, TNPO3, TP53INP2, PDCD10, NUDT21, BIRC6, PDE3A, P3H1, REV3L, NNT, PPIF, EML4, GAPVD1, ACLY, UCHL5, TNPO2, SLC25A44, CHD6, COPB1, SIKE1, GALNT2,
CCDC47, XRN2, BTBD3, CAND1, H1-2, ARL2BP, DIS3, ARHGEF7, SRP72, COQ10B, ARRDC3, C6orf132, DLD, TLN1, PIP4P1, LUC7L2, MARK3, CHD8, EPHB4, KDM5B, HIPK1, FOXP2, SMCR8, EFTUD2, HSPA13,
CCNL1, QSER1, MAML1, ATP2B1, WIPF2, MTDH, BRD4, RNF111, SPINT1, WDR11, SCAMP4, CELSR1, CEP170B, SIX4, USP54, MLXIP, PSMA5, IRF2BPL, LYRM7, DDX41, BCL7B, GOLPH3, TANC2, IQGAP1, EMC2,
SMG1, ATXN7L3, KDM3A, DICER1, SIPA1L3, SLC6A6, GSK3A, JAG1, KNTC1, ANKRD28, ARNT, KIFC1, SNRNP200, PAPOLG, MAP4K5, SECISBP2L, PCLO, CEP350, RC3H1, CCT6A, REST, CNOT1, TNPO1, AMBRA1, STMN3,
PRRC2C, RSRC2, TET2, WNK1, UGCG, MTF2, DCAF12, MAP1B, NSD1, MYH9, MTMR4, NAPB, VCAN, CCT5, CSDE1, BNIP2, UBE2E1, PDS5A, NCKAP1, ECE1, NFAT5, CHST15, AP2B1

Targets supported by Luciferase Reporter Assay (1):
MCL1

Targets supported by PAR-CLIP (2747):
MAP3K2, ELK3, MOB1B, REEP2, SNRNP48, EIF1B, ZNHIT2, LIMK2, EIF4G1, SF3B1, RAB1B, ZNF562, STXBP4, TMED8, PITPNA, EXOSC2, GLT8D1, RETREG2, LIG4, TNFAIP3, SAR1B, GINS1, PHF23, SERINC3, LARP1,
PLEKHG4B, MYL12B, SEPTIN11, KTI12, DCP1A, NECTIN1, CCNA2, NDUFA5, CCNB1IP1, PDZD8, TNXB, PMAIP1, BCL2L12, CRAT, LSG1, FBXO7, MAEA, CTDSP2, UTP23, CASC3, ZNF439, RCBTB2, SLC38A1, AREL1, TUBA1B,
DDX52, B4GALNT4, DPH1, GFM2, SEC24D, FAM107B, BROX, TPM3, SPCS1, CREBZF, OS9, HSP90AA1, GABARAPL2, PPP6R1, GIGYF2, HOXA3, MRPL48, MAP3K4, UBE2V2, TASOR2, PKP3, TBC1D24, ACTR1A, LILRB1, DPAGT1,
CLPTM1, TOP3A, ZDHHC12, SCPEP1, HDGF, SGTA, SEMA7A, ZNF736, CUL4B, SPTLC2, MED12, PDE12, MBNL1, EIF1, CTPS1, FAM131A, UTP3, ZNF43, ZBTB20, AHDC1, PLCD3, AR, XPO7, TNFRSF10B, SEPTIN5,
ZNF551, MPP3, LRBA, PANK3, RLIG1, ACSL5, FKBP1C, H2AC15, CDK19, IST1, POR, RBM18, WNT3, VCPIP1, WASHC4, PHC2, MKRN2, PRAG1, BCL2L13, PSTPIP2, PARP6, MLF1, ZNF317, ILF3, FOS,
MBOAT7, CTBP1, PPAN-P2RY11, TMED7, ANAPC5, CARMIL2, ARHGAP10, GNPDA2, MT-ND4, FOSL1, ENSG00000204422, DHCR7, DEDD, OTUD4, RAB5IF, YY1, KLC2, KIRREL1, HNRNPUL1, SERPINE2, LAMP2, STIM2, TRIM28, SFN, DEF6,
CCDC86, OTUD7B, GORAB, PSME3IP1, RND3, OSMR, CX3CL1, ADAM15, PCNA, ZNF207, KCNK1, CDKN1A, RASA3, WBP1L, CYP51A1, RPL17-C18orf32, TMEM184A, BAG1, FOXK1, DCP2, FAM193B, TOP1, UBE2I, ACTN1, TSPAN33,
HOXB4, TONSL, TMCC2, GOLGA7, ANAPC2, VLDLR, CRTC2, PYGB, FXR2, PI4KB, GOSR1, GATAD1, PHF8, CBX2, RFX2, MLXIPL, MYNN, PLEKHG3, TMBIM6, DCTN5, PRRC2A, HID1, FST, PCDHGB3, PSME3,
RFX5, ZNF229, KRAS, NUCLEOLIN, SLC35E1, ADGRG6, IL6, PFDN4, CNKSR3, NUMA1, C20orf96, ZNF407, TMEM245, CIC, OTUB1, VPS4A, RPS5, EHD1, PCNT, RMND5A, UQCC6, FHIP1A, DNASE2, SACK1D, SHOX2,
ITM2C, TIMCC, BRI3BP, PIM3, MDN1, OLFML2B, REXO1, PLA2G15, NOCT, HOMER3, ZNF619, IGF2BP2, PYGL, HDLBP, ECSIT, PRPF38B, JMJD8, SHOC2, URB2, PHB2, CASP8AP2, GOLT1A, TBL3, RBM39, ENC1,
XYLT2, RAD51C, MSL2, MAPRE3, ZNF74, ZNF79, LMTK3, MAPKAPK2, ASCC2, NALF2, AKAP1, CEMIP2, PIN1, ERCC3, SCARB1, SLC61A1, ABHD14A, FBXO28, PNISR, TLE5, PMEPA1, SINHCAF, GPATCH8, IGSF3, SCAMP2,
SNRNP40, NAE1, PTMS, DNPEP, KLHL2, NUP58, PNO1, COPS4, AP2M1, C9orf78, TMEM62, USP5, PA2G4, PLEKHM2, ANXA7, NUDCD3, SBK1, ANTXR1, ZMIZ1, XRCC1, CRTC3, RRM2B, ZFP91, ELP3, CNN2,
SEC61A1, TRNP1, NOTCH1, PIAS3, RYR3, USP46, SLC1A5, MCRIP1, CCDC12, ANKRD13D, GDI1, ZNF629, KPNA4, RASSF1, SFXN4, MYPOP, LENG9, RBX1, RPL3, MCC, CSF1, PER1, SNRPD3, SF3B3, FAM20B,
XPOT, RUSC1, ZNF724, TUBB2A, QARS1, BCL3, ABI1, PITPNB, LARGE2, C1orf159, MYO9B, ACTR5, ACE, ZNF506, U2AF2, CLPB, DDX1, PPP2R5D, MRPL9, UBE2Z, GGNBP2, UBXN4, NAA50, NIPBL, FBXO3,
ITPRIP, MTCL2, PLEKHG2, BEND3, CNOT12, CDC42BPA, UBE2A, GALNT10, ZNF426, TCAF1, MRGBP, NAA20, TMEM39A, ARL8A, GMNN, RAB40C, CHSY1, HYOU1, GID4, TXNDC5, GON7, LAP3, LAD1, CCNT1, PRDX1,
ZNF609, DDOST, PEX11B, FAAP24, AREG, FYTTD1, CCNG1, NEO1, KIDINS220, NIPSNAP1, ZBTB5, DSC2, ZNF704, DDX5, MYO10, RBPJ, ELAVL1, WASF1, SPINDOC, EMC1, ARMC5, MACROH2A1, E2F8, KBTBD4, ZNF180,
DCUN1D3, JCAD, DCLRE1C, SETD1A, BLTP3A, SMARCA4, GDF15, REEP4, KLHDC3, EPS8L2, SLC20A2, NOL3, HOXB6, PPM1A, TGM2, LRRC8E, PHAF1, TPBG, UGP2, ZBTB39, KANSL2, PAGR1, EWSR1, PTPN7, IRX4,
CDAN1, ZNF768, NOC2L, RPP14, INTS13, VEGFA, ZNF462, BHLHE22, ZC3H14, DCPS, KIF3B, PTTG1IP, GTF3C5, MT-CO2, JMJD1C, C2CD3, CDADC1, MINK1, FBXW2, MTHFD2, JAG2, SIRT2, FHOD3, COX15, COIL
